Transcription factor: ZNF260 (zinc finger protein 260)
Species: Homo sapiens
Database: ChEA3 tissue library, cervix
Content: genes co-expressed with the factor in samples of this tissue

Co-expressed genes (300):
CRNKL1, CEP170, TMX3, RGS17, ZNF25, GABPA, SLC35B3, PIK3CA, TOPORS, MAP4K5, DNAJB14, CUL5, ZNF627, LYSMD3, KATNAL1, PPP1R12A, TRAPPC6B, SP3, RASA1, EEA1, RRM2B, ZNF189, RCBTB1, ZNF436, DHX29,
SLC30A9, CCDC8, MOB1B, HCFC2, IMPACT, SLC44A1, AGGF1, EPS15, NFYB, TRIM23, TMEM167B, GUF1, CBR4, XRN2, MTMR6, POLI, SH3GLB1, SLC25A46, MIB1, UFL1, USO1, RNF146, RNF14, SMAD5, ARL1,
GNPDA2, CDC50A, FBXO11, NIN, LCA5, RAB18, ZSCAN23, SCYL2, VAMP4, MOB1A, SIKE1, NEDD1, LACC1, SMAD9, EVC2, ZNF443, PCDHGB5, OSBPL8, SRPX, ZNF491, ZNF721, CFAP97, SPAST, AP3S1, CGGBP1,
CTD-2623N2.3, ZNF24, PPM1B, ZNF772, CLOCK, ZNF606, SLC35A5, SH3YL1, CCSER2, TSPYL5, TMEM87B, KIFAP3, ANTXR2, ZNF391, MME, ZFP28, MSANTD4, PRDM8, OXR1, PPP3CB, STAM2, CROT, SEPTIN11, GNAQ, CYYR1,
KYAT3, ZBTB41, TMEM184C, ARL5A, ZYG11B, ARFIP1, DCUN1D1, ZNF287, KLHL9, QKI, ADD3, EDNRA, BBS10, ZNF510, MICU2, SOS2, PDPN, UFM1, PPP4R2, ZMYM2, MAP9, TMED5, ACAP2, WDR26, YES1,
EOGT, ABHD13, STX7, EHD3, ZNF354C, SPRED1, VEZT, TMX4, ZNF879, ZNF730, ZMYND11, TCAF1, PEX2, SMARCAD1, KIAA0232, ZNF420, SEC24B, GOPC, DPY19L4, CHMP2B, ZNF184, TMEM117, UBA3, CSNK1G3, CDK17,
RAP2A, CRYBG3, HDHD2, BBS7, RIN2, KIF5B, CDH20, DYNC1I2, LPAR1, VN1R83P, SGMS2, NUDT11, TWSG1, LPCAT2, CCIN, ZNF214, KIF3A, SCOC, METTL14, DKK3, ZNF616, PKIA, EXOC1, KLHL5, SYT1,
PCMTD1, PRKAR1A, TMEM64, KLHL8, SEPTIN2, WASF3, MYO5A, RAB23, SMIM43, DESI2, WDR47, AP1S2, PBX3, DZIP1, ADH5, EIF5A2, TRIQK, CDK19, RNF6, ZFP37, HNRNPLL, MMP16, HS3ST3A1, APLF, PCDHGA7,
MIMS2, HEBP2, ANKRD50, PCNP, GNA13, KLHL2, BCAP29, ZNF12, MINDY3, MAP3K4, MSANTD3-TMEFF1, LEPR, LHFPL6, L3MBTL3, BIVM, PPFIBP1, PPM1A, TRAM1L1, CPNE3, SECISBP2L, TMEM167A, WASHC4, PCDHGC3, UBLCP1, FBXL5,
ZNF92, TRPC1, COG6, ZNF658, C2orf69, EIF4EBP2, KCTD8, AKT3, EXOC5, LIG4, SPATA7, USP46, IL13RA2, ZNF354A, REST, SOCS4, ATG12, SGCB, SMARCA5, MAGEE1, PRIMPOL, RNF38, ELOVL4, TMEM218, SEC23A,
PKD2, KLHL4, ZNF132, SCFD1, UBE2Q2, ANKIB1, SERINC1, ZC2HC1A, RADX, ADAM10, AC013461.1, ZNF112, ZNF654, RAB9B, CEP85L, GNG12, C8orf48, LNPK, RAG1, SERTAD4, MAP3K7, PGGT1B, STAG1, SPTLC1, ZNF254,
RASA2, RGS7, BMPR2, FIG4, AP5M1, RYK, APC, APAF1, RHOQ, KRAS, MCC, C19orf18, TMEM263, GPX8, TTC3, SPIN1, TMEM230, TBC1D23, COMMD2, SEPTIN7, CCDC184, PCDHB6, AKAP11, RLIG1, JRKL
